GO term: neuromuscular process
Species: Macaca mulatta
Database: Gene Ontology annotations
Description: Any process pertaining to the functions of the nervous and muscular systems of an organism.
Identifier: GO:0050905
Synonyms: neuromotor process; neuromuscular physiological process
Parent terms: is a nervous system process
Child terms with annotated genes: startle response (6); musculoskeletal movement (23); neuromuscular process controlling posture (2); neuromuscular process controlling balance (14)
Aspect: biological process
Evidence codes: IBA biological aspect of ancestor; IEA electronic annotation

Genes annotated directly (1):
- OPA3 (outer mitochondrial membrane lipid metabolism regulator OPA3): involved in, IBA

Genes annotated directly: involved in, IEA (10):
- CHRNA1 (cholinergic receptor nicotinic alpha 1 subunit)
- CNTNAP1 (contactin associated protein 1)
- DCTN1 (dynactin subunit 1)
- EDNRA (endothelin receptor type A)
- HOXA1 (homeobox A1)
- KCNA1 (potassium voltage-gated channel subfamily A member 1)
- KCNAB2 (potassium voltage-gated channel subfamily A regulatory beta subunit 2)
- KCNQ1 (potassium voltage-gated channel subfamily Q member 1)
- STRA6 (signaling receptor and transporter of retinol STRA6)
- UBA5 (ubiquitin like modifier activating enzyme 5)

Further genes annotated to more specific terms (41):
NPR2, UCN, SYNM, GAA, CHRNG, DLG4, MB, USH1G, TNNI2, PCDH15, TNNI1, NEUROG1, VTI1A, TMEM150C, USH1C, MYO7A, DRD3, MYH6, PAFAH1B1, TNNT1, MAP1A, CHRNB1, PVALEF, TNNT3, STAC3,
CLRN1, TIFAB, SHANK1, STAC2, MYH14, JSRP1, CHRNE, GLRB, MYH3, SHANK3, CHRND, CDH23, TNNC2, STAC, TUBA4A, NLGN2
